Organism: Homo sapiens
Source: Comparative Toxicogenomics Database

Marker or mechanism genes (11):
- IKZF1 (IKAROS family zinc finger 1): OMIM 616873
- CD19 (CD19 molecule): PMID 16672701
- MS4A1 (membrane spanning 4-domains A1): OMIM 613495
- CR2 (complement C3d receptor 2): OMIM 240500, 614699
- NFKB1 (nuclear factor kappa B subunit 1): OMIM 616576
- ICOS (inducible T cell costimulator): OMIM 240500, 607594
- NFKB2 (nuclear factor kappa B subunit 2): OMIM 615577
- TNFRSF13B (TNF receptor superfamily member 13B): OMIM 240500
- TNFRSF13C (TNF receptor superfamily member 13C): OMIM 240500, 613494
- CD81 (CD81 molecule): OMIM 613496
- IL21 (interleukin 21): OMIM 615767

Disease: Common Variable Immunodeficiency
Identifier: MESH:D017074
